Organism: Danio rerio
Source: Gene Ontology annotations
Aspect: molecular function
Evidence codes: IDA direct assay; IEA electronic annotation

Genes annotated directly (1):
- csad: enables, IDA PMID:32601391; IEA

GO term: sulfinoalanine decarboxylase activity
Catalysis of the reaction: 3-sulfino-L-alanine = hypotaurine + CO2.
Identifier: GO:0004782
Synonyms: sulphinoalanine decarboxylase activity
Parent terms: is a carboxy-lyase activity
